# pseudopodium membrane

Organism: Sus scrofa
Source: Gene Ontology annotations
Aspect: cellular component
Evidence codes: IEA electronic annotation

The portion of the plasma membrane surrounding a pseudopodium.

Genes annotated directly (1):
- RAB25 (RAB25, member RAS oncogene family): located in, IEA

Identifier: GO:0031260
Parent terms: is a cell projection membrane; part of pseudopodium
